# bacterial infectious disease

Organism: Homo sapiens
Source: Harmonizome dataset GWASdb SNP-Disease Associations
Set type: disease
Association: gene-disease associations by manual GWAS curation
Measurement: genetic association by data aggregation from genome-wide association and other genetic association studies

A disease by infectious agent that results_in infection, has_material_basis_in Bacteria. (Human Disease Ontology, DOID_104)

Genes (130):
- TLR1 (toll like receptor 1)
- FAM114A1 (family with sequence similarity 114 member A1)
- TLR10 (toll like receptor 10)
- TLR6 (toll like receptor 6)
- LACC1 (laccase domain multifunctional purine nucleosidase 1)
- FCGR2A (Fc gamma receptor IIa)
- CCDC122 (coiled-coil domain containing 122)
- STARD3NL (STARD3 N-terminal like)
- TNFSF15 (TNF superfamily member 15)
- RIPK2 (receptor interacting serine/threonine kinase 2)
- FILIP1 (filamin A interacting protein 1)
- HLA-DQB1 (major histocompatibility complex, class II, DQ beta 1)
- HCG9 (HLA complex group 9)
- TRIM31 (tripartite motif containing 31)
- TRIM15 (tripartite motif containing 15)
- SLC14A2 (solute carrier family 14 member 2)
- DYNC2H1 (dynein cytoplasmic 2 heavy chain 1)
- HLA-C (major histocompatibility complex, class I, C)
- HLA-DRA (major histocompatibility complex, class II, DR alpha)
- C2CD2 (C2 calcium dependent domain containing 2)
- IL2RB (interleukin 2 receptor subunit beta)
- HLA-DOB (major histocompatibility complex, class II, DO beta)
- STXBP5 (syntaxin binding protein 5)
- MATN4 (matrilin 4)
- PARD3B (par-3 family cell polarity regulator beta)
- CDH13 (cadherin 13)
- DSCAM (DS cell adhesion molecule)
- DCUN1D5 (defective in cullin neddylation 1 domain containing 5)
- TAP2 (transporter 2, ATP binding cassette subfamily B member)
- ALS2CL (ALS2 C-terminal like)
- ZFPM2 (zinc finger protein, FOG family member 2)
- NAA60 (N-alpha-acetyltransferase 60, NatF catalytic subunit)
- DUSP14 (dual specificity phosphatase 14)
- SEPHS1 (selenophosphate synthetase 1)
- SPSB1 (splA/ryanodine receptor domain and SOCS box containing 1)
- ZNF229 (zinc finger protein 229)
- ARHGEF28 (Rho guanine nucleotide exchange factor 28)
- DHDDS (dehydrodolichyl diphosphate synthase subunit)
- VWA8 (von Willebrand factor A domain containing 8)
- SH3GL2 (SH3 domain containing GRB2 like 2, endophilin A1)
- MYO1D (myosin ID)
- C6orf15 (chromosome 6 open reading frame 15)
- ASTN2 (astrotactin 2)
- CHN1 (chimerin 1)
- RPS6KA4 (ribosomal protein S6 kinase A4)
- HLA-DRB1 (major histocompatibility complex, class II, DR beta 1)
- UPP2 (uridine phosphorylase 2)
- CDC42BPG (CDC42 binding protein kinase gamma)
- VARS2 (valyl-tRNA synthetase 2, mitochondrial)
- IL23R (interleukin 23 receptor)
- SPON1 (spondin 1)
- AHCYL2 (adenosylhomocysteinase like 2)
- FHIT (fragile histidine triad diadenosine triphosphatase)
- GNG2 (G protein subunit gamma 2)
- CD226 (CD226 molecule)
- MECOM (MDS1 and EVI1 complex locus)
- GFOD1 (Gfo/Idh/MocA-like oxidoreductase domain containing 1)
- TRDN (triadin)
- AKNAD1 (AKNA domain containing 1)
- ACBD6 (acyl-CoA binding domain containing 6)
- DNAH11 (dynein axonemal heavy chain 11)
- NTNG1 (netrin G1)
- OR2L13 (olfactory receptor family 2 subfamily L member 13)
- ST6GALNAC3 (ST6 N-acetylgalactosaminide alpha-2,6-sialyltransferase 3)
- BCL2L11 (BCL2 like 11)
- GALNT15 (polypeptide N-acetylgalactosaminyltransferase 15)
- TSBP1 (testis expressed basic protein 1)
- PTPRD (protein tyrosine phosphatase receptor type D)
- XYLT1 (xylosyltransferase 1)
- NCKAP5 (NCK associated protein 5)
- UBXN11 (UBX domain protein 11)
- ANO2 (anoctamin 2)
- SAMD4A (sterile alpha motif domain containing 4A)
- BMPER (BMP binding endothelial regulator)
- UBASH3B (ubiquitin associated and SH3 domain containing B)
- ACTG1 (actin gamma 1)
- KCNAB1 (potassium voltage-gated channel subfamily A regulatory beta subunit 1)
- GABRB1 (gamma-aminobutyric acid type A receptor subunit beta1)
- PLS1 (plastin 1)
- RBL2 (RB transcriptional corepressor like 2)
- LOC100129620
- SGIP1 (SH3GL interacting endocytic adaptor 1)
- COL12A1 (collagen type XII alpha 1 chain)
- SDK1 (sidekick cell adhesion molecule 1)
- AKR1C3 (aldo-keto reductase family 1 member C3)
- ARAP2 (ArfGAP with RhoGAP domain, ankyrin repeat and PH domain 2)
- FBLN1 (fibulin 1)
- NACC2 (NACC family member 2)
- LRRC7 (leucine rich repeat containing 7)
- UBA6 (ubiquitin like modifier activating enzyme 6)
- ERBB4 (erb-b2 receptor tyrosine kinase 4)
- KLF12 (KLF transcription factor 12)
- HUNK (hormonally up-regulated Neu-associated kinase)
- ATP2B4 (ATPase plasma membrane Ca2+ transporting 4)
- PARD3 (par-3 family cell polarity regulator)
- PLCG2 (phospholipase C gamma 2)
- NPAS3 (neuronal PAS domain protein 3)
- LEKR1 (leucine, glutamate and lysine rich 1)
- CSMD1 (CUB and Sushi multiple domains 1)
- REPS2 (RALBP1 associated Eps domain containing 2)
- VSTM2A (V-set and transmembrane domain containing 2A)
- SGMS1 (sphingomyelin synthase 1)
- SOX6 (SRY-box transcription factor 6)
- TMEM51 (transmembrane protein 51)
- ZNF318 (zinc finger protein 318)
- C17orf78 (chromosome 17 open reading frame 78)
- RAI14 (retinoic acid induced 14)
- NOD2 (nucleotide binding oligomerization domain containing 2)
- IGSF21 (immunoglobin superfamily member 21)
- MAGI1 (membrane associated guanylate kinase, WW and PDZ domain containing 1)
- LRP1B (LDL receptor related protein 1B)
- GEMIN7 (gem nuclear organelle associated protein 7)
- SCD5 (stearoyl-CoA desaturase 5)
- KMT5C (lysine methyltransferase 5C)
- FGD6 (FYVE, RhoGEF and PH domain containing 6)
- MRRF (mitochondrial ribosome recycling factor)
- EYA2 (EYA transcriptional coactivator and phosphatase 2)
- SLIT3 (slit guidance ligand 3)
- NEDD4 (NEDD4 E3 ubiquitin protein ligase)
- SLC24A3 (solute carrier family 24 member 3)
- GALNT13 (polypeptide N-acetylgalactosaminyltransferase 13)
- DNAH8 (dynein axonemal heavy chain 8)
- BMAL1 (basic helix-loop-helix ARNT like 1)
- LGMN (legumain)
- CCDC148 (coiled-coil domain containing 148)
- LHFPL6 (LHFPL tetraspan subfamily member 6)
- LRP2 (LDL receptor related protein 2)
- RANBP3L (RAN binding protein 3 like)
- ERP44 (endoplasmic reticulum protein 44)
- RBFOX1 (RNA binding fox-1 homolog 1)

Link: http://jjwanglab.org/gwasdb/gwasdb2/gwasdb2/go_trait/DOID:104
